Organism: Homo sapiens
Source: miEAA, GO Annotations indirect mature

microRNAs (97):
hsa-miR-365a-3p, hsa-miR-648, hsa-miR-7153-3p, hsa-miR-576-3p, hsa-miR-7705, hsa-miR-3662, hsa-miR-5682, hsa-miR-3116, hsa-miR-19a-3p, hsa-miR-361-5p, hsa-miR-3646, hsa-miR-603, hsa-miR-6837-5p, hsa-miR-7151-3p, hsa-miR-548aj-5p, hsa-miR-362-3p, hsa-miR-595, hsa-miR-6079, hsa-miR-5701, hsa-miR-1-3p, hsa-miR-6507-5p, hsa-miR-1182, hsa-miR-508-5p, hsa-miR-382-5p, hsa-miR-4735-3p,
hsa-miR-374a-3p, hsa-miR-548aw, hsa-miR-4667-5p, hsa-miR-548x-5p, hsa-miR-6715b-3p, hsa-miR-6854-5p, hsa-miR-548c-3p, hsa-miR-552-3p, hsa-miR-29c-3p, hsa-miR-19b-3p, hsa-miR-4756-3p, hsa-miR-4533, hsa-miR-18b-5p, hsa-miR-6871-3p, hsa-miR-7107-3p, hsa-miR-601, hsa-miR-4302, hsa-miR-335-5p, hsa-miR-4685-5p, hsa-miR-4742-3p, hsa-miR-125a-3p, hsa-miR-6512-3p, hsa-miR-5692a, hsa-miR-548f-5p, hsa-miR-365b-3p,
hsa-miR-4450, hsa-miR-329-3p, hsa-miR-7113-5p, hsa-miR-6809-3p, hsa-miR-4635, hsa-miR-3180-5p, hsa-miR-4641, hsa-miR-2115-5p, hsa-miR-29a-3p, hsa-miR-4753-3p, hsa-miR-1468-3p, hsa-miR-296-5p, hsa-miR-122b-3p, hsa-miR-21-3p, hsa-miR-18a-5p, hsa-miR-525-5p, hsa-miR-661, hsa-miR-873-5p, hsa-miR-3941, hsa-miR-4639-5p, hsa-miR-877-3p, hsa-miR-5571-5p, hsa-miR-6857-5p, hsa-miR-4700-5p, hsa-miR-186-3p,
hsa-miR-6852-5p, hsa-miR-3650, hsa-miR-133b, hsa-miR-29b-3p, hsa-miR-8485, hsa-miR-4738-5p, hsa-miR-6753-3p, hsa-miR-1252-5p, hsa-miR-548g-5p, hsa-miR-3919, hsa-miR-6720-5p, hsa-miR-3618, hsa-miR-100-3p, hsa-miR-124-3p, hsa-miR-4803, hsa-miR-3202, hsa-miR-92a-3p, hsa-miR-8089, hsa-miR-3942-3p, hsa-miR-520a-5p, hsa-miR-6882-3p, hsa-miR-570-3p

microRNA set: renal sodium ion absorption (GO:0070294)
